Estriol
Homo sapiens, Harmonizome dataset HMDB Metabolites of Enzymes

Link: http://www.hmdb.ca/metabolites/HMDB00153
Set type: metabolite
Association: protein-metabolite associations by manual literature curation
Measurement: association by literature curation

Genes (28):
- ABCB1 (ATP binding cassette subfamily B member 1)
- ESR1 (estrogen receptor 1)
- ESR2 (estrogen receptor 2)
- HSD17B1 (hydroxysteroid 17-beta dehydrogenase 1)
- HSD17B12 (hydroxysteroid 17-beta dehydrogenase 12)
- HSD17B2 (hydroxysteroid 17-beta dehydrogenase 2)
- HSD17B6 (hydroxysteroid 17-beta dehydrogenase 6)
- HSD17B7 (hydroxysteroid 17-beta dehydrogenase 7)
- HSD17B8 (hydroxysteroid 17-beta dehydrogenase 8)
- SLCO1A2 (solute carrier organic anion transporter family member 1A2)
- UGT1A1 (UDP glucuronosyltransferase family 1 member A1)
- UGT1A10 (UDP glucuronosyltransferase family 1 member A10)
- UGT1A3 (UDP glucuronosyltransferase family 1 member A3)
- UGT1A4 (UDP glucuronosyltransferase family 1 member A4)
- UGT1A5 (UDP glucuronosyltransferase family 1 member A5)
- UGT1A6 (UDP glucuronosyltransferase family 1 member A6)
- UGT1A7 (UDP glucuronosyltransferase family 1 member A7)
- UGT1A8 (UDP glucuronosyltransferase family 1 member A8)
- UGT1A9 (UDP glucuronosyltransferase family 1 member A9)
- UGT2A1 (UDP glucuronosyltransferase family 2 member A1 complex locus)
- UGT2A3 (UDP glucuronosyltransferase family 2 member A3)
- UGT2B10 (UDP glucuronosyltransferase family 2 member B10)
- UGT2B11 (UDP glucuronosyltransferase family 2 member B11)
- UGT2B15 (UDP glucuronosyltransferase family 2 member B15)
- UGT2B17 (UDP glucuronosyltransferase family 2 member B17)
- UGT2B28 (UDP glucuronosyltransferase family 2 member B28)
- UGT2B4 (UDP glucuronosyltransferase family 2 member B4)
- UGT2B7 (UDP glucuronosyltransferase family 2 member B7)
